Organism: Candida parapsilosis CDC317
Source: Gene Ontology annotations
Aspect: molecular function
Evidence codes: IEA electronic annotation

Genes annotated directly (1):
- CPAR2_212980: enables, IEA

GO term: ATP-dependent diacylglycerol kinase activity
Catalysis of the reaction: a 1,2-diacyl-sn-glycerol + ATP = a 1,2-diacyl-sn-glycero-3-phosphate + ADP + H+.
Identifier: GO:0004143
Synonyms: diacylglycerol kinase activity (ATP)
Parent terms: is a lipid kinase activity; is a phosphotransferase activity, alcohol group as acceptor
